Organism: Mus musculus
Source: miEAA, miRPathDB GO Biological process mature

microRNAs (18):
mmu-miR-3058-5p, mmu-miR-378a-3p, mmu-miR-493-3p, mmu-miR-328-3p, mmu-miR-409-3p, mmu-miR-291a-5p, mmu-miR-331-3p, mmu-miR-3077-3p, mmu-miR-673-3p, mmu-miR-5133, mmu-miR-3475-3p, mmu-miR-3074-1-3p, mmu-miR-486b-5p, mmu-miR-1224-5p, mmu-miR-335-5p, mmu-miR-486a-5p, mmu-miR-1968-5p, mmu-miR-291b-5p

microRNA set: leukocyte mediated immunity
